# KYO1

Organism: Homo sapiens
Source: Harmonizome dataset DepMap CRISPR Gene Dependency
Set type: cell line
Association: gene-cell line associations by sensitivity of cell line to gene knockdown
Measurement: relative cell proliferation

cell line derived from haematopoietic_and_lymphoid_tissue (Cancer Cell Line Encyclopedia)

Genes (1232):
PAWR, SYNPO, GRIPAP1, COL16A1, CST7, SRMS, PPP1R3B, FAM217B, MRS2, FMR1NB, PLEKHH1, CMBL, TMEM107, XYLB, SHPRH, EVC2, F2RL1, GALNS, BCR, ROR1, HACD1, BABAM1, NDEL1, WDSUB1, TMEM117,
MYL5, BACE2, MAGEC2, CTSB, MAP7D3, ABL1, CACNB2, TUBB2A, A1BG, GRIN1, SMIM13, KIF7, PIBF1, CLEC1A, RGS16, APOM, C15orf61, MMP26, PIP4K2A, FGF20, RTN4, CCDC116, CEMIP, KCNE1, MAGEE2,
NLN, CARHSP1, MICAL2, ATP2A3, EFNA2, LSP1, SPN, SAMSN1, PARD6G, SEC31B, ZNF324B, VSIG2, CUEDC2, NBR1, TSPAN6, SLFN12L, ZNF16, PDGFB, PPP2R1B, CASP2, ZCWPW2, FGD4, CPA4, ADGRG1, ADM2,
AMPH, CRTAC1, REEP5, TMEM179, CPT1B, SLC28A3, LGALS7, CARD16, WNT9A, TRAM2, DTHD1, KHNYN, STC1, ZCCHC3, MYH2, RP1, OR51T1, RAP2B, PARD3B, CMKLR1, PRRG2, CLMN, YWHAH, BEND7, FGL1,
SH2D4B, NIT1, SLC13A5, LMO2, CRB2, SSPN, ZNF764, GPR108, OR52A1, PDE3B, TRUB1, TDP1, ZNF793, TRIM68, SLC17A6, MS4A12, ETFBKMT, A3GALT2, QRFP, MKKS, PLOD3, IFT46, IL20, BABAM2, CERKL,
UPK1B, SCGB1A1, STX8, LHX8, ACTN2, ZHX2, STAT5B, GHR, CD3G, TRDN, MRAS, HPGD, BMP1, MAP3K19, GPR37, OR2J2, FUT7, GCG, SAMD5, PP2D1, ACOT2, ZNF211, GFI1B, ACAA1, UHMK1,
FBXW4, CCDC60, OR2F2, SPRED2, CCNO, SHPK, TBXT, RNF146, CRTAP, FAR1, ODAD2, ZFPM1, CD82, APOBEC2, LRRC45, OR2V2, EFCAB5, ZBTB14, RHBDL1, TSPAN1, GLP2R, RUNDC1, OR5B17, ULBP3, DENND1C,
NOXA1, FARP2, LNPEP, ABHD1, PCDH18, HDC, SRSF12, TAS2R40, SIL1, TNFRSF18, SEZ6L, ZNF692, KIR2DL4, PNLIP, GABBR1, NT5DC3, GLB1L, TATDN1, SRGN, SLITRK2, ULBP2, CA12, ZNF80, CLPSL1, TRPV4,
RERG, LAMC1, NHLRC1, FZD8, REEP6, EBF2, C2CD4B, ARHGEF35, PCDHB2, DEFA4, HMX3, SOS2, FBXW10, DDX60, CDKL1, PTPN7, SLC2A4, CRLF3, ZNF778, BCAM, IGF2BP3, PTX4, CATIP, P2RX1, TAP1,
EMILIN1, VASP, XXYLT1, GABRQ, SPINK4, MCEE, KIF27, CHID1, OAS3, RILPL1, CLCA2, SLC34A3, TCEANC, VSTM1, CHRNB2, GPR45, TCEAL1, SHARPIN, DYNAP, RBMXL3, FSHB, SQOR, SLC27A5, INPPL1, ZNF445,
OSBPL3, SERPINE1, CAPN9, TRIM5, GGACT, NARF, CXXC5, TLR3, ESPNL, TRIM55, DCBLD2, CLDN23, NAA11, DSCAML1, DRC10, GNAL, FBXO33, NUDT1, IFT20, SHFL, CCL19, NTRK2, TMEM222, RAMP2, MLC1,
AK7, RELL2, EPHA4, WASF1, ATP8B4, PIK3C2A, PTPRZ1, ANXA6, DLX1, TFAP2E, RTL1, ZNF708, ZNF101, CCT8L2, EDN2, NIBAN1, DENND2D, FIBCD1, CBX8, RTN2, ZNF768, NPAS2, PLIN2, BAIAP3, ANGPT2,
WNT16, C19orf84, SFMBT2, CAV2, ADARB1, KCNN3, C8orf74, NTS, LY9, GAB2, ARG1, FAM161A, ZMYND15, CEL, MAML3, DMD, CYP4V2, SLC44A3, IFT43, OGFOD3, APOE, GPATCH2L, MAPK3, FAM171A1, CDK17,
XKR8, ARHGEF28, ACP3, TM6SF1, RSAD2, NHERF1, RGS22, MARK4, SRR, CAPSL, TMEM132A, GLMP, TULP1, HLA-F, RNF220, CDC34, SELENON, ZBTB45, SLC66A3, PDE2A, DCAF8L2, OTOP2, YY2, FHL1, PEX13,
FSD2, HTRA1, TARBP2, ATPSCKMT, DPYD, MKNK1, RCVRN, SLC37A2, GAS1, PAPPA2, STRIP2, PIAS2, TNFRSF13B, TGFB3, ZNF417, EML2, SLCO3A1, POU1F1, SCGB2B2, DNMBP, CFAP91, AJAP1, UNC5C, MYLK4, SUCLG2,
ZNF346, INKA1, CAMKV, SCN2A, ASB11, ZZEF1, GREM2, PSMC3IP, ANXA4, HDAC1, DUSP15, S100Z, SLAMF9, FA2H, COL4A3, PRKCG, KLHL34, CCPG1, FMC1, MINPP1, MTURN, STK38L, TREM1, GFOD2, GBGT1,
UBE2E1, ANO5, RUSC1, LTA, HTR1E, MAGEB1, CLSTN2, CLEC4D, LITAF, APLF, ZNF81, PRTFDC1, TUSC3, ILDR2, TEX29, PNLDC1, SSX3, TAS2R41, ADORA1, HNRNPUL1, SLC22A2, SOX4, ROBO3, TBC1D2, PRKAB2,
LTBP2, MFAP2, ZNF264, ZNF444, SPMAP2, LRRC55, EMILIN2, TUBB2B, NHERF2, ZNF428, SGK2, VWC2, MC2R, RIMBP2, CNOT6, AKAP7, PFKFB4, TUBA4A, TMX1, ZNF551, OPN4, SLC23A2, ZDHHC14, LRRC25, KRTAP13-3,
NPL, STX6, DGCR6L, HDAC7, DDIT4L, HIF1AN, MSRB1, IPMK, DPYSL5, CAVIN2, HSD17B14, TYMP, OR52J3, DMRT2, PTPRD, OR52M1, PLAG1, ZNF552, PARP10, PKP1, ASAP3, BICD1, TEKT2, GUCY2D, NHSL3,
BCKDHB, RTN1, PUDP, AOC3, SPO11, CFAP20DC, PDE8B, HOXA11, SERPINF1, LHX3, OR51B6, ADRA1A, PRSS37, CEMP1, TRPM5, HOATZ, PANX3, GDAP1, CDC42EP1, CUTA, CCL28, SERPINF2, TIGD7, PLEKHM3, GRIK3,
COL6A1, KLF1, TEDDM1, PRICKLE3, ARHGAP36, CXCR5, OR1A1, OR5B3, DGCR2, SNX4, SPACA4, ZSCAN5A, TCF7L1, CREBZF, AOC2, NKD1, EFS, OR2A5, SLC25A34, AQP10, NUDT17, TJP3, PNPLA7, P2RY1, SLC10A2,
TSPO, DSC1, OR1G1, ZFAND1, SSTR5, MTMR2, TNFRSF14, SLC38A4, ANXA11, CD3E, GAS2L2, PTH2R, IL17RA, SACS, ZBTB26, ARHGAP10, CAPRIN2, PTPN1, FUCA2, NXNL1, IGIP, PEBP4, SNURF, TCIM, CHST10,
KLHL28, CNTNAP3B, IFNAR1, USP11, CYP26A1, TBC1D15, DDHD2, BSDC1, DTNB, DCAF12, PLA2G7, CHRND, ZNF579, CNTLN, POFUT3, OR10K1, SLCO2A1, KCNA4, HCK, TCEA3, MLIP, EFNA4, SLC25A42, SLC7A9, LRRD1,
DLG2, SBK1, NTSR1, TRAPPC10, GALC, ZNF467, PDE7B, LIPC, PPP1R3C, PEX6, ADAMTS4, ZNF280B, BTNL9, DACH1, SLC23A3, GON7, TVP23A, ALDH1L1, EME2, GLS2, ZNF829, MAFG, THAP6, ELMOD3, FNDC4,
PDP2, SLC46A3, PLEKHO1, ZNF518B, CACNA1H, IL22RA1, CCDC183, ITGA1, CD38, CEP104, SCN5A, CXCR1, CALHM4, DIAPH1, AIG1, SH2D2A, FAM47E, L3HYPDH, CALHM6, ABHD15, TBC1D4, AMFR, C11orf91, DHRS13, KRTAP12-3,
GRIA4, CSNK1D, CDHR2, TMEM106C, TRAM1L1, SIAH2, ZSCAN1, PEX39, DAND5, TNFRSF12A, CRYGN, CABYR, FRMD8, STK35, TSSC4, ABHD17C, GSTA4, PORCN, IRAK1BP1, SMC1B, CLEC14A, FCGR3A, CNP, DHDH, RXRG,
AIFM3, DLK2, DNAH2, DHRS9, ELMOD2, TET1, HOXC5, CXCR6, MYL2, CDK13, FAABTP, MCTP2, ARHGEF39, THSD1, CPNE2, LHX1, TP53I13, CNNM2, HOXB3, CLEC10A, HOXC10, SOS1, RAB9B, DNAJC25, SLC4A9,
KIF17, SPMIP8, HNRNPAB, ACAP1, PABIR3, TRAF5, MCAM, C3orf62, PCDHB4, KLRC2, S100A12, LRRC41, CTSH, HIPK3, SPATA31A3, CX3CL1, SLC9B2, SPART, HECTD2, SV2A, SGTB, TEX46, INPP4B, SIRT7, CARD14,
OR51S1, CALCB, HNRNPD, ARFGEF3, CHDH, C1orf94, BSX, ABAT, UNC93A, CNTRL, ANOS1, ENDOU, HBD, DCAF4L2, ANKRD33, BICRA, NCEH1, TCTN3, FBXL15, COX18, TRH, PLS1, VCF1, RHPN1, ADM,
ESM1, SLC9A2, TAS2R3, CIMIP2B, YPEL3, OR9G1, FNDC7, OR2A14, PRSS35, LZTS3, SLC19A2, MIDEAS, SCO1, INKA2, MATK, RALA, TMEM72, FAM120B, SEZ6, ZSCAN31, CFAP263, AGPAT5, PET117, CCDC124, OR5M9,
GPR183, PRDM12, SPATA7, SLC38A7, SPANXN2, MBD1, FASTKD2, GPR135, PAXX, ZNF410, ATP2B1, ILRUN, GALNT6, DNAJC4, PLSCR4, FAM151A, ZNF233, CFAP119, RMND1, ZNF691, DYNLT1, USP19, C3orf70, PEX26, MAPK15,
CAMTA2, ZNF132, PCOLCE, DUSP13B, ACSM5, DIPK1B, XTBD1, SLC71A2, GPRC5C, LEPR, DKK3, TNFRSF4, MLNR, STMND1, MYB, KLHL11, LRRN4, SLC25A20, WASHC2C, NIF3L1, CYP4X1, WNT5B, MYO3A, ARSL, ALDOB,
PIGC, AXIN2, DEFB124, MPZ, QSOX2, B3GALNT2, DRAM2, CLUH, BAZ1A, GMPPA, APOBR, BGLAP, CAMSAP1, SSX1, USP50, ARGFX, BDKRB2, DUSP28, TESK1, KSR1, PEDS1, WNT3, MAMLD1, SPMIP3, OR10H5,
PI3, DPF1, KATNIP, MAPK12, LDB1, HSPA12A, ZNF225, GDF1, VWA5A, MSGN1, HTN3, SLC25A53, TG, LRRIQ1, PLPPR3, NFATC1, B4GALT3, TPMT, ANKRD29, ARSF, H3C7, MYL12B, ZNF688, RCOR1, MZF1,
YPEL1, TMEM50B, KIAA0319, TLN2, RHD, SLC9C1, ZFP36L2, LHX2, DEFB136, FCGR2B, PTGDR, GNL1, NKX6-1, SLC1A7, PTF1A, RNF212, EIF5A2, HNRNPR, RESP18, PLB1, ATXN1, NEO1, SUPT7L, ZNF785, COL25A1,
MAPK8IP1, HHLA2, TCF23, CIMIP5, ULBP1, AIPL1, KRT75, PDGFRB, CYP2S1, PEX1, CSN3, SLC35A4, GPR63, CFAP157, RNF182, SUSD3, TNP2, SH3BP5, ZNF174, SOCS6, IQCC, HEATR9, OR5P2, SLC11A2, GPC1,
PPL, KCNK4, BAHD1, ANKRD53, SSMEM1, LAT, KLHL13, BTBD2, MAP4K3, OR1L6, ATE1, SEMA4F, WDR31, ZNF555, MYH4, NOD1, OR11L1, C4orf51, ODAPH, AHSG, DYRK3, ANXA2R, BRCC3, KCNIP2, ENC1,
ZNF879, FAM86B2, LCN15, CD1E, GPR143, ZNF746, MELTF, OR9I1, GRK6, PDZRN4, OXNAD1, MLXIPL, REV1, ZNF461, ACTRT3, TGFBI, PIMREG, RASGRF2, MSANTD1, ACSL6, CHPF, SLC38A9, ATP1B3, TRIR, PLGRKT,
PCDHGA4, ACADM, NOA1, CCDC30, GALNT14, KLHDC3, CBX5, OR2T35, DNAJB2, CFC1, GGN, DNAJC27, GPR119, IL15RA, MTX1, SAMTOR, HHEX, ENSA, PLCD4, LMCD1, RAC3, MYL7, WNT3A, MDGA1, XPO6,
PPP3R2, ATOX1, PARD6A, JAKMIP2, H2BW2, SLC12A2, PYGL, DENND2A, IPO8, PPTC7, CLEC11A, THTPA, ALOXE3, TTLL12, ME3, ECM1, MIMS2, APOL6, OR7G2, PPEF2, KRTAP26-1, SLC12A9, OPRPN, TM2D1, IFI6,
TRIB3, EDARADD, IL4, MRPL51, HPD, SAV1, TADA2B, SLC38A8, PIKFYVE, PCDHGC4, CILK1, BEND3, SOAT2, CYB5D1, FLVCR1, AGMO, COX7A2L, SUSD1, MC4R, OGFR, SHISAL2B, OR6C68, FN1, KCNK1, UBFD1,
SACK1F, CITED2, IGSF3, PRDM6, GAB3, KRT5, EPC1, GALNT7, UCKL1, ZIK1, ZMYND8, KRT33A, GATC, ARHGEF5, VIPR2, RETREG1, EXPH5, ITGAD, EMC6, IL10RB, DENND5B, SKOR2, OSBPL6, HNRNPA2B1, OSER1,
EID2, TSFM, USP30, THRB, RPRML, APOB, CMIP, B3GLCT, PLP1, MASP1, CRACR2A, PLD3, ZNF687, TRIM45, UBE2G1, EPCIP, OR56B1, RBBP8NL, IFT140, BCORL1, COL2A1, C4orf36, REPS2, LAMB4, CISD1,
CPEB2, SERPINA7, NFKBIE, OR10R2, GCLM, LILRA4, DENND11, CDH8, HNRNPDL, MAST1, GPR27, PCCB, ADAMTS15, RTL10, ERCC5, AFF4, GNG8, PGBD1, SPATC1, TEF, OTOG, KLF12, ZFP28, SHROOM3, APOBEC3G,
SERPINA1, GP1BB, C10orf120, PSME2, GSDMD, ATG14, EPDR1, CDK5R1, OR14C36, CORO1A, ZNRF1, TBC1D22A, FAM174A, FSTL3, SLC26A4, SPATA33, ATP13A4, SYNPO2, BTN2A1, SH2D7, ZNF587B, PLXDC1, COX10, NAA16, PHF11,
RNASE3, DLX6, TRUB2, ADAMTS17, METTL18, SNAP29, PHETA2, CEACAM5, RIDA, INCA1, TIE1, PPP1R14D, CACFD1, ZNF615, GPD2, IFT70A, OTUD3, AQP1, SH3YL1, TENT5D, SCARB1, MATN1, SPATC1L, TMEM223, CCRL2,
ETNPPL, P2RY12, SYTL3, RC3H1, GAPDHS, GALT, EPB42, SOX18, LHPP, SHISAL1, CCDC110, CYB5B, SMYD2, HSPA4, FAM241B, S100A9, REXO4, RMND5A, TMEM239, FAM20B, MPV17L2, SLC35G1, ALKBH2, TNRC6C, GALK1,
CSGALNACT1, SPANXN1, ZNF497, C19orf38, PCDHA7, ZC3H12C, SPINT1, BOLA1, CARS2, OR1D5, MEI4, STRC, MEN1, NPR3, P2RY4, BMF, CERS5, SSTR4, SLC22A13, LGSN, SLC38A5, HLA-DMA, RNASE11, USP25, ERAL1,
HSPA4L, L3MBTL4, PLXNC1, KLRC3, SSNA1, MEGF11, GALNT13, PHC1, PRCP, RAB19, PRDM5, PON1, ACAA2, FAM181B, PCDHA2, MYLK2, C16orf96, SPACA9, NPY, GRIA3, PHGDH, MRPL46, ACY3, SIAE, SLC30A7,
TMPRSS15, SEMA6B, PVRIG, LCE3A, TNFRSF19, SMARCAD1, CES4A

Link: https://depmap.org/portal/cell_line/ACH-000604
